# TCF23 (transcription factor 23)

Organism: Homo sapiens
Source: ChEA3 tissue library, ovary
Content: genes co-expressed with the factor in samples of this tissue

Co-expressed genes (300):
MYH7B, RP11-864N7.1, RP11-435I3.1, MTCYBP31, RP11-307A17.2, MTND4P18, OR5BN1P, CYCSP53, RP11-1299A16.1, AC073465.2, AC130464.1, MPLKIP, GDPGP1, C4orf36, AC073464.6, RP11-157E21.2, SNRPGP16, ELL2P2, ROBO2P1, FAM166AP2, RP11-647P12.2, OR5G4P, CTD-2022H16.1, SSTR2, RP1-281E18.1,
KRTAP13-6P, RP11-747I9.1, MTND5P4, ZBTB25, RAB28P3, FAM166AP5, MTND1P31, RPF2P2, OR5BR1P, SLC60A2, RNF125, AC000362.1, TRIM72, PGAM3P, MTND6P14, RPS3AP17, TOGARAM2, TMEM45A, RP11-185J20.2, RP11-317P15.6, PNPT1P2, ZNF445, MARK2P10, FAM221A, RP11-309H21.4,
ZYXP1, CTD-2355J17.2, OR5W1P, CTD-3051L14.13, POU5F1P2, MORC4, MTCO1P52, OR8K2P, RP11-134N8.2, ZNF383, CTD-2007F2.1, RP11-78E6.1, AC018880.1, IGHVII-22-1, RP11-274E7.1, UBL5P3, FCHO1, IGHVIII-20-2, MTND3P8, AC016908.1, RP11-408E1.1, RP11-432M8.15, HNRNPA1P54, AC003958.6, RP11-157E21.3,
RP11-44M6.3, RP13-278H16.2, VN1R31P, CTD-2272G21.1, RP11-185O21.1, OR4R3P, RP11-296C13.1, SLC4A1APP2, RP11-366M4.18, AC018693.5, RP3-416J7.1, RFPL4AP5, MAS1LP1, KLHL33, AC092601.1, RP11-955H22.4, CYSLTR1, TRIM60P15, RP11-15J23.1, KRTAP13-5P, RP11-438F14.10, KB-1582A10.2, CTD-2351A8.1, RP11-603B13.1, RP5-1004I9.2,
GAPDHP50, ELL2P4, RP11-363E6.1, SLC35E3, HCFC2P1, TRIM60P16, IGHVIII-47-1, VN1R36P, RP11-93B21.1, MED6P1, SIRPB2, LCN1P2, RP11-654F3.1, RP1-92C4.1, OR10AF1P, RP11-228O6.2, OR9P1P, RP11-304C16.3, RPL18AP17, RP11-164N20.2, KB-288A10.17, RP11-393B14.2, KCNK6, AC013403.13, SLC20A1P1,
OR10R1P, MTND1P30, RP11-692C24.3, DDX43P2, ARL2BPP6, ADAMTSL3, GNRHR2, AC144838.2, CA5A, CTD-2267G17.2, MTND4LP18, OR5AL2P, IL11RA, AC103563.6, TBC1D8B, RP11-118H4.3, REXO1L1P, RP11-163O19.11, RP11-158O16.1, RP11-379J13.1, ZNF26, MTCYBP27, MTND2P15, RP11-736K12.1, COX5BP8,
LINC03042, OR5B15P, MTCO3P30, RP11-1O2.2, DNAL1, ACYP2, ZNF567, PAXBP1P1, RP11-63N3.2, RP11-279O22.1, HLA-V, OR4A44P, RP11-58O3.1, RP1-43O17.1, CTD-2335L22.6, GPR65, TMEM212, DPPA4, ACER1, MDFI, IGKV2-23, AP000403.3, RP11-738O11.13, RP4-775D17.1, RP11-149P14.1,
RP11-443B9.1, OR4A2P, FADS6, RP11-321E2.12, AARS1P1, RP11-598F17.2, FECHP1, IGHVII-43-1D, RP11-432M8.6, PCDHA4, VN1R28P, RP11-173M1.3, RPS6KA5, RP4-630C24.1, MTND1P7, RP11-710N8.3, PGBD4P5, BORCS8, RPAP2, MAPKAPK5P1, RP11-97I14.1, RP11-486M3.2, OR5AP1P, MTND4P28, LCE1A,
CLUHP11, SLIRP-OT1, RP11-432M8.20, RP11-529A4.16, WDR59, AC105443.2, SLC2AXP1, CTD-2026D23.1, CHMP1AP1, PIEZO1P1, MAS1LP2, AC073065.3, TUBB4BP4, DCHS1, FMO11P, NOPCHAP1, RP11-154D9.1, CTD-3073N11.5, FSIP2, AC083760.1, RP11-93K22.7, RP11-335L23.2, CST2P1, AC011233.2, RP11-512G4.1,
PGBD4P4, KLRD1, C1QL1P1, RPS27AP14, CTD-2272G21.3, OR51A5P, FAM47E, AC090955.5, IGKV3-31, RP11-341A22.1, RP11-432M8.21, RP11-809F4.4, EEF1A1P37, AF254982.2, RP11-344N17.11, SAG, NANOG, OR5AC1, ASTN2, MYCN, HNRNPDP2, GABPB2, TRAV15, RP11-200A13.3, OR4C49P,
RP11-463J7.1, RP11-19H6.1, RP3-437C15.2, WDPCP, RPS26P30, DISP3, RP11-362I1.2, MTCO3P41, KATNBL1P4, RP11-2L13.1, TUBBP11, CTD-2151L9.2, CACNA1A, OR5BN2P, RP11-20I6.1, RP11-421N10.1, RP11-782E2.2, SLC5A4P1, OR4U1P, XXBAC-BPG13B8.11, RP11-215I16.1, RP11-12N13.2, RP5-1136G13.1, FAM241A, CTA-369K23.1,
RP11-700E23.3, RP11-20E23.1, RP11-492M19.3, IGKV3-25, XXBAC-B562F10.12, RP11-134L4.2, OR8U8, RP11-134C1.1, RP11-384D10.1, RP5-945F2.1, CCDC122, RP11-5C23.4, RP11-790I12.3, RP11-61K20.1, OR2AH1P, OR2AS2P, GRK3, CCDC125, ABCF2P2, ASB3, RP11-338I24.1, COX6B1P7, MAGI3, FSCN1P1, RP11-467I20.4
